# congenital radioulnar synostosis

Organism: Homo sapiens
Source: GenCC gene-disease validity submissions

Genes (2):
- SMAD6 (SMAD family member 6): limited (autosomal recessive, Ambry Genetics)
- ZMAT2 (zinc finger matrin-type 2): limited (autosomal dominant, Ambry Genetics)

Identifier: MONDO:0017985
